# biomarker

Organism: Homo sapiens
Source: Harmonizome dataset GeneRIF Biological Term Annotations
Set type: biological term
Association: gene-biological term associations from literature-supported statements describing functions of genes
Measurement: association by literature curation

Genes (1211):
A1BG, ABCB1, ABCB4, ABCC2, ABCC4, ACE, ACHE, ACLY, ACP3, ACSL3, ACSL4, ACY1, ADA, ADAM10, ADAM12, ADAM22, ADAM28, ADAMTS8, ADGRE2, ADGRL4, ADIPOQ, ADM, ADM2, ADRB2, AFAP1L1,
AFAP1L2, AFP, AGER, AGR2, AGT, AGTR1, AHSG, AIF1, AIM2, AKAP12, AKAP4, AKR1B10, AKR1C3, AKT1, ALB, ALCAM, ALDH1A1, ALDH1B1, ALDH1L1, AMACR, AMFR, AMH, ANGPT1, ANGPT2, ANGPTL8,
ANO1, ANP32A, ANPEP, ANXA1, ANXA2, ANXA3, ANXA5, APBA2, APC, APOA1, APOB, APOE, APOM, APP, AQP4, AR, AREG, ARG1, ARHGAP6, ARHGDIA, ARHGEF5, ARL6IP5, ARMS2, ASAP1, ASNS,
ASPH, ASS1, ATF3, ATG16L2, ATG4B, ATG9A, ATM, ATR, ATRAID, ATRX, AURKA, AVP, AZGP1, B2M, B4GALNT1, B4GALT1, BAG1, BATF2, BAX, BBC3, BCHE, BCL2, BCL2L1, BCL2L11, BCL2L12,
BCL6B, BDNF, BECN1, BGLAP, BGN, BIN1, BIRC5, BMI1, BMP15, BMP6, BNC2, BPI, BRAF, BRAP, BRCA1, BRIP1, BRMS1, BRWD3, BSG, BST2, BTF3, C10orf90, C1QTNF3, C3, C3AR1,
C4A, C4B, C9orf72, CA12, CA2, CA9, CACYBP, CADM1, CALCA, CALR, CAMP, CANT1, CAPG, CARM1, CASP3, CASP8AP2, CAV1, CCAR2, CCAT2, CCDC88A, CCKAR, CCL17, CCL18, CCL2, CCL20,
CCL21, CCL5, CCN1, CCN2, CCN3, CCNB1, CCNB2, CCND1, CCR7, CD109, CD14, CD163, CD1A, CD27, CD274, CD276, CD34, CD40LG, CD44, CD63, CD84, CD93, CDA, CDH1, CDH11,
CDH17, CDH2, CDH5, CDK12, CDK3, CDK4, CDK5, CDK5R1, CDKN1A, CDKN1B, CDKN1C, CDKN2A, CDKN2B, CDO1, CEACAM1, CEACAM19, CEACAM6, CEBPA, CEBPB, CEP43, CEP55, CES1, CFH, CFL1, CFLAR,
CFTR, CHD1L, CHD7, CHEK1, CHEK2, CHGA, CHI3L1, CHIT1, CHODL, CIAPIN1, CIB1, CIP2A, CKB, CKS2, CLC, CLDN1, CLDN10, CLDN11, CLDN16, CLDN6, CLDN9, CLIC1, CLPTM1L, CLTRN, CLU,
CNSN, COL10A1, COL11A1, COL18A1, COL1A1, COL1A2, COMP, COMT, COX5A, CP, CPE, CPEB4, CPS1, CPSF4, CRBN, CREB1, CREG1, CRIPTO, CRISP3, CRMP1, CRP, CRYAB, CSF1, CSF3, CSN1S1,
CST3, CSTA, CSTF2, CTCFL, CTF1, CTHRC1, CTLA4, CTNNB1, CTSB, CTSD, CTSK, CTSL, CTSS, CUZD1, CX3CL1, CX3CR1, CXCL1, CXCL10, CXCL12, CXCL13, CXCL14, CXCL16, CXCL8, CXCL9, CXCR4,
CXorf66, CYP19A1, CYP1A1, CYP1B1, CYP2B6, CYP2D6, CYP2E1, CYP2J2, CYP3A4, DAB2, DACH1, DAO, DCLK1, DCN, DCSTAMP, DCXR, DDC, DDIT4, DDX1, DEFB1, DENND2D, DES, DHX32, DIO3, DKK1,
DKK3, DLC1, DLEC1, DLK1, DMKN, DNAAF4, DNMT1, DNMT3L, DOK7, DPP4, DPYSL2, DR1, DRD4, DSP, DUT, E2F1, EBAG9, ECT2, EDN1, EDNRB, EGF, EGFL7, EGFL8, EGFR, EGLN1,
EIF2AK2, EIF4E, EIF4EBP1, EIF4G1, ELAVL1, EMP1, EN1, EN2, ENG, ENO1, ENO2, ENPP2, EP300, EPCAM, EPHA2, EPHB4, EPO, EPX, ERAS, ERBB2, ERBB3, ERCC1, ERCC2, ERG, ERP29,
ERRFI1, ESAM, ESM1, ESR1, ESR2, ESRG, ESRRG, ETV6, EXO1, EZH2, EZR, F3, FABP1, FABP3, FABP4, FABP7, FADD, FAS, FASLG, FASN, FCGBP, FCGR1A, FCGR2A, FER1L4, FGA,
FGF2, FGF21, FGF23, FGFR1, FGFR3, FGG, FHIT, FHL2, FKBP5, FLOT1, FLOT2, FLT1, FN1, FOLH1, FOLR1, FOS, FOXM1, FOXO3, FOXP1, FOXP3, FSCN1, FSHR, FSTL1, FXYD2, FZR1,
G0S2, GABRE, GAL, GALNT14, GALNT3, GALR1, GANAB, GAS6, GBP1, GC, GDF15, GDF9, GDNF, GFAP, GGCT, GGH, GGT2P, GHRL, GINS3, GJA1, GJB2, GNLY, GOLM1, GOLPH3, GPC3,
GPC5, GPRASP1, GPT, GPX3, GRK2, GRN, GSC, GSDME, GSK3B, GSN, GSTM1, GSTP1, GSTT1, HAMP, HAPLN3, HAS2, HAVCR1, HBA1, HCRT, HDAC2, HDAC3, HDAC9, HELLS, HEY1, HGF,
HHIP, HIF1A, HJURP, HLA-A, HLA-DQB1, HLA-G, HMGA1, HMGA2, HMGB1, HMOX1, HNF1A, HNRNPA2B1, HNRNPL, HNRNPM, HOTAIR, HOXB4, HP, HP1BP3, HPGD, HPSE, HRAS, HSP90AA1, HSP90B1, HSPA4, HSPA5,
HSPB1, HSPB2, HSPB7, HSPB8, HTR2A, HTRA1, HTRA4, HULC, HVCN1, ICAM1, ICAM3, IDH1, IDH2, IDO1, IFI27, IFNA17, IFNG, IGF1R, IGF2, IGF2BP3, IGFBP1, IGFBP2, IGFBP3, IGFBP5, IGFBP7,
IL10, IL10RB, IL12A, IL13RA2, IL15, IL17A, IL18, IL18R1, IL19, IL1A, IL1B, IL1RAP, IL1RN, IL20, IL21, IL22, IL23A, IL2RA, IL32, IL33, IL33R, IL4, IL6, IL6ST, IL7R,
IL9, ING4, INHA, INSIG2, IRAK2, IRF5, IRX1, ISG15, IST1, ITGA2, ITGB1, ITIH4, ITIH5, ITLN1, ITPKA, JAK2, JMJD6, KAT2B, KCNH2, KCNJ11, KCTD12, KDM1A, KDR, KIF18A, KIF5A,
KIFC1, KISS1, KIT, KL, KLF12, KLF13, KLF17, KLF4, KLF5, KLF6, KLK10, KLK11, KLK13, KLK14, KLK4, KLK5, KLK6, KLK7, KLRK1, KMT2A, KPNA2, KRAS, KRT17, KRT18, KRT19,
KRT20, KRT4, KRT7, L1TD1, LAMB3, LAMC1, LAMC2, LAPTM4B, LBP, LCN2, LDHB, LECT2, LEP, LETMD1, LGALS1, LGALS3, LGALS3BP, LGALS4, LGALS7, LGALS8, LGALS9, LGI1, LGMN, LGR5, LIMS2,
LIN28B, LINC-PINT, LINC00473, LIPG, LMNA, LMX1A, LOX, LPA, LRG1, LRRC3B, LRRK2, LY6K, LYZ, MACC1, MAD1L1, MAGEA4, MAL, MALAT1, MAOB, MAP1LC3A, MAP1LC3B, MAP4, MAPK1, MAPK14, MAPK3,
MAPK8, MAPRE1, MAPT, MARCKS, MATN2, MBD2, MBL2, MCAM, MCL1, MCM2, MCM3, MCM7, MCPH1, MDM2, MEG3, MERTK, MET, MFAP4, MFGE8, MGAT3, MGMT, MGP, MICA, MIR1-1, MIR103A1,
MIR122, MIR1233-1, MIR124-1, MIR125B1, MIR125B2, MIR126, MIR130B, MIR132, MIR1322, MIR133A1, MIR134, MIR135B, MIR137, MIR139, MIR141, MIR142, MIR143, MIR145, MIR146A, MIR148B, MIR149, MIR150, MIR155, MIR15B, MIR17,
MIR181A1, MIR182, MIR185, MIR187, MIR18A, MIR191, MIR193A, MIR193B, MIR196A2, MIR199A1, MIR199A2, MIR205, MIR206, MIR20A, MIR21, MIR210, MIR214, MIR22, MIR221, MIR223, MIR224, MIR23A, MIR26A1, MIR27B, MIR29A,
MIR302B, MIR30A, MIR30C1, MIR31, MIR326, MIR328, MIR338, MIR340, MIR34A, MIR375, MIR378A, MIR410, MIR421, MIR423, MIR425, MIR450B, MIR452, MIR495, MIR497, MIR499A, MIR618, MIR628, MIR663A, MIR9-1, MIR9-2,
MIR92A1, MIR93, MIR98, MIRLET7C, MIRLET7G, MKI67, MKNK1, MMP1, MMP11, MMP13, MMP2, MMP3, MMP7, MMP8, MMP9, MOG, MORC3, MPL, MPO, MPP3, MPZ, MSH2, MSH6, MSI2, MSLN,
MSX2, MT-TL1, MT1A, MTDH, MTHFR, MTRR, MUC1, MUC16, MUC4, MUC5AC, MUC6, MUCL1, MYBPC3, MYC, MYD88, MYH7, MYOC, MYOD1, NAMPT, NANOG, NAPSA, NAT1, NAV3, NCAM1, NCAPD3,
NCOA3, NCOR2, NDRG1, NDRG2, NDUFS3, NECTIN4, NEDD9, NEFH, NEFL, NEK2, NELL1, NES, NEU3, NEWENTRY, NFE2L2, NFIB, NFKB1, NGF, NHERF1, NID2, NINL, NKX2-1, NKX3-1, NME1, NMU,
NNMT, NOB1, NODAL, NOLC1, NOS3, NOTCH1, NOTCH3, NPPB, NPPC, NQO1, NR2F2, NR3C1, NRG1, NRP1, NRSN2, NT5E, NTN1, NTNG1, NUCB2, NUF2, NUP88, NUSAP1, OCIAD1, OGG1, OGT,
OLR1, OR51E1, ORAI1, ORM2, OSM, OSMR, P4HA2, PADI2, PAEP, PAPPA, PAPPA2, PARK7, PARVB, PBK, PCA3, PCLAF, PCNA, PCSK9, PDCD4, PDCD5, PDCD6, PDGFB, PDGFRA, PDGFRB, PDIA2,
PDIA3, PDPN, PDX1, PEBP1, PEPD, PER1, PER2, PF4, PFN1, PGC, PGF, PHB1, PHC3, PHLDA2, PHLPP2, PI3, PIAS3, PIGR, PIK3CA, PIN1, PITX2, PIWIL2, PKM, PLA2G2A, PLA2G7,
PLAC1, PLAUR, PLCD1, PLCE1, PLEC, PLEK2, PLSCR1, PMP22, PODXL, POFUT4, POLD1, PON1, POR, POSTN, POU5F1, PPARG, PPFIA1, PPIB, PRAC1, PRDM5, PRDX1, PRDX3, PRG2, PRKAA1, PRKCA,
PRKCD, PRKCI, PRL, PRMT5, PRMT6, PROC, PROCR, PROK1, PROM1, PROS1, PROX1, PRP4K, PRR4, PRSS8, PSEN1, PSMD2, PTEN, PTGDS, PTGS2, PTK2, PTK7, PTMA, PTOV1, PTP4A2, PTP4A3,
PTPN1, PTPN22, PTPRR, PTTG1, PTTG1IP, PTX3, QDPR, QSOX1, RAB15, RAB37, RAB38, RAC1, RAD51C, RAF1, RAP1GAP, RARB, RARRES1, RASSF1, RASSF2, RB1, RBM39, RBM5, RBP3, RCAN1, REG3A,
REG4, RET, RETN, RFC3, RGS1, RHOA, RHOC, RNASE2, RNF213, RPRM, RPS6, RPS6KA1, RPS6KB1, RPSA, RRM1, RTN4, RUNX1, RUNX2, RUNX3, S100A1, S100A10, S100A12, S100A2, S100A4, S100A6,
S100A7, S100A8, S100A9, S100B, SAA1, SAA2, SCARB1, SCGB1A1, SCGB2A2, SCGB3A1, SCRN1, SCUBE1, SDCBP, SEL1L, SELE, SELENOK, SELL, SEMG1, SEPTIN9, SERPINA1, SERPINB3, SERPINE1, SERPINF1, SERPINF2, SESN2,
SFN, SFRP1, SFRP2, SFRP4, SFRP5, SFTPD, SHANK3, SHBG, SHC1, SHOX2, SIGLEC1, SIRT1, SIRT3, SKP2, SLC15A2, SLC19A3, SLC22A1, SLC22A2, SLC29A1, SLC2A1, SLC30A8, SLC39A14, SLC5A1, SLC67A1, SLC6A4,
SLC7A5, SLCO1B3, SMAD1, SMAD4, SMG1, SMN2, SNCA, SNCG, SND1, SOAT2, SOCS3, SOD1, SOD2, SORL1, SOST, SOX17, SOX2, SP1, SP3, SPAG16, SPAG9, SPARC, SPARCL1, SPART, SPATA20,
SPHK1, SPHK2, SPI1, SPINK1, SPINK7, SPINT2, SPOCK1, SPP1, SPRR1B, SQSTM1, SRC, ST13, ST14, STAT1, STAT3, STAT6, STEAP1, STEAP1B, STMN1, STYK1, SULF1, SYCP3, SYK, SYNM, TAC1,
TACR1, TACSTD2, TAFAZZIN, TAGLN, TAPBP, TARDBP, TAS2R38, TAX1BP3, TBL1XR1, TBX3, TBX5, TCEAL7, TCF21, TERC, TERF2, TERF2IP, TERT, TF, TFAP4, TFF3, TFPI, TFPI2, TG, TGFA, TGFB1,
TGFBR1, TGFBR2, TGM2, THBS1, THBS2, THPO, TIMP1, TIMP3, TKFC, TLE1, TLR3, TLR4, TLR9, TMEFF2, TMEM45A, TNC, TNF, TNFRSF10B, TNFRSF10D, TNFRSF11B, TNFRSF1B, TNFRSF4, TNFRSF6B, TNFRSF8, TNFRSF9,
TNFSF10, TNFSF11, TNFSF12, TNFSF13, TNFSF13B, TNMD, TNNI3, TNNT2, TOMM34, TOP2A, TP53, TP63, TPD52L2, TPH1, TPPP, TPSAB1, TPT1, TPX2, TRAF1, TRAF6, TRAP1, TRAPPC4, TREM1, TRIM25, TRIM33,
TRIM62, TRO, TRPC6, TSPAN4, TSPO, TTC9B, TTN, TTR, TUBB2B, TUBB3, TWIST1, TWIST2, TXN, TYMS, UBE2C, UCHL1, UGDH, UHRF1, ULK1, UMOD, USP17L9P, USP22, UTF1, VASH1, VCL,
VEGFA, VGF, VIL1, VIM, VNN1, VTCN1, WDR1, WEE1, WFDC1, WFDC2, WIF1, WNT5A, WNT7A, WSB2, WT1, XIAP, XIST, XPA, XPC, XPO4, XRCC1, XRCC3, XYLT2, YAP1, YWHAB,
YWHAZ, YY1, ZAP70, ZAR1, ZDHHC11, ZEB1, ZEB2, ZMYND10, ZNF148, ZNF217, ZNF516
